microRNA set: nucleobase-containing compound metabolic process (GO:0006139)
Species: Mus musculus
Database: miEAA, GO Annotations indirect mature

microRNAs (11):
- mmu-miR-149-5p
- mmu-miR-1901
- mmu-miR-223-3p
- mmu-miR-301b-3p
- mmu-miR-3089-5p
- mmu-miR-340-5p
- mmu-miR-425-5p
- mmu-miR-5106
- mmu-miR-742-3p
- mmu-miR-758-3p
- mmu-miR-9-5p
